Longevity regulating pathway - multiple species
Homo sapiens, miEAA, KEGG mature

microRNAs (1260):
hsa-let-7a-2-3p, hsa-let-7a-5p, hsa-let-7b-5p, hsa-let-7c-3p, hsa-let-7c-5p, hsa-let-7d-5p, hsa-let-7e-5p, hsa-let-7f-2-3p, hsa-let-7f-5p, hsa-let-7g-3p, hsa-let-7g-5p, hsa-let-7i-5p, hsa-miR-1-3p, hsa-miR-1-5p, hsa-miR-100-3p, hsa-miR-100-5p, hsa-miR-101-3p, hsa-miR-101-5p, hsa-miR-103a-3p, hsa-miR-105-5p, hsa-miR-106a-3p, hsa-miR-106a-5p, hsa-miR-106b-3p, hsa-miR-106b-5p, hsa-miR-107,
hsa-miR-10a-3p, hsa-miR-10a-5p, hsa-miR-10b-3p, hsa-miR-10b-5p, hsa-miR-1178-3p, hsa-miR-1179, hsa-miR-1185-1-3p, hsa-miR-1185-2-3p, hsa-miR-1193, hsa-miR-1199-3p, hsa-miR-1202, hsa-miR-1206, hsa-miR-1207-3p, hsa-miR-122-5p, hsa-miR-1224-3p, hsa-miR-1225-3p, hsa-miR-1225-5p, hsa-miR-1226-3p, hsa-miR-1228-3p, hsa-miR-122b-3p, hsa-miR-1236-5p, hsa-miR-124-3p, hsa-miR-124-5p, hsa-miR-1246, hsa-miR-1247-3p,
hsa-miR-1249-5p, hsa-miR-1250-3p, hsa-miR-1251-5p, hsa-miR-1252-3p, hsa-miR-1252-5p, hsa-miR-1253, hsa-miR-1257, hsa-miR-125a-5p, hsa-miR-125b-1-3p, hsa-miR-125b-2-3p, hsa-miR-125b-5p, hsa-miR-126-3p, hsa-miR-126-5p, hsa-miR-1260a, hsa-miR-1260b, hsa-miR-1263, hsa-miR-1265, hsa-miR-1268a, hsa-miR-1268b, hsa-miR-127-5p, hsa-miR-1271-3p, hsa-miR-1271-5p, hsa-miR-1273h-3p, hsa-miR-1273h-5p, hsa-miR-1275,
hsa-miR-1276, hsa-miR-1277-5p, hsa-miR-128-3p, hsa-miR-1283, hsa-miR-1285-3p, hsa-miR-1285-5p, hsa-miR-1287-5p, hsa-miR-129-5p, hsa-miR-1290, hsa-miR-1292-3p, hsa-miR-1292-5p, hsa-miR-1293, hsa-miR-1294, hsa-miR-1295b-5p, hsa-miR-1296-5p, hsa-miR-1297, hsa-miR-1298-5p, hsa-miR-1301-3p, hsa-miR-1302, hsa-miR-1303, hsa-miR-1305, hsa-miR-1306-3p, hsa-miR-130a-3p, hsa-miR-130a-5p, hsa-miR-130b-3p,
hsa-miR-130b-5p, hsa-miR-132-3p, hsa-miR-132-5p, hsa-miR-1323, hsa-miR-133a-3p, hsa-miR-133b, hsa-miR-134-5p, hsa-miR-1343-3p, hsa-miR-1343-5p, hsa-miR-135a-5p, hsa-miR-135b-5p, hsa-miR-137-3p, hsa-miR-138-2-3p, hsa-miR-138-5p, hsa-miR-139-3p, hsa-miR-139-5p, hsa-miR-140-5p, hsa-miR-141-3p, hsa-miR-141-5p, hsa-miR-142-3p, hsa-miR-142-5p, hsa-miR-143-3p, hsa-miR-143-5p, hsa-miR-144-3p, hsa-miR-144-5p,
hsa-miR-145-3p, hsa-miR-145-5p, hsa-miR-1468-3p, hsa-miR-146a-3p, hsa-miR-146a-5p, hsa-miR-146b-5p, hsa-miR-148a-3p, hsa-miR-148a-5p, hsa-miR-148b-3p, hsa-miR-149-3p, hsa-miR-149-5p, hsa-miR-150-3p, hsa-miR-150-5p, hsa-miR-151a-5p, hsa-miR-151b, hsa-miR-152-3p, hsa-miR-153-3p, hsa-miR-153-5p, hsa-miR-154-3p, hsa-miR-155-3p, hsa-miR-155-5p, hsa-miR-1587, hsa-miR-15a-5p, hsa-miR-15b-3p, hsa-miR-15b-5p,
hsa-miR-16-2-3p, hsa-miR-16-5p, hsa-miR-17-3p, hsa-miR-17-5p, hsa-miR-181a-5p, hsa-miR-181b-5p, hsa-miR-181c-3p, hsa-miR-181c-5p, hsa-miR-181d-5p, hsa-miR-182-5p, hsa-miR-1827, hsa-miR-183-3p, hsa-miR-183-5p, hsa-miR-184, hsa-miR-185-3p, hsa-miR-185-5p, hsa-miR-186-3p, hsa-miR-186-5p, hsa-miR-187-3p, hsa-miR-188-5p, hsa-miR-18a-3p, hsa-miR-18a-5p, hsa-miR-18b-5p, hsa-miR-1908-3p, hsa-miR-1908-5p,
hsa-miR-1909-3p, hsa-miR-190a-3p, hsa-miR-190a-5p, hsa-miR-190b-5p, hsa-miR-191-5p, hsa-miR-1910-3p, hsa-miR-1911-3p, hsa-miR-1912-3p, hsa-miR-1914-5p, hsa-miR-192-3p, hsa-miR-192-5p, hsa-miR-193a-3p, hsa-miR-193a-5p, hsa-miR-193b-3p, hsa-miR-194-5p, hsa-miR-195-3p, hsa-miR-195-5p, hsa-miR-196a-5p, hsa-miR-196b-5p, hsa-miR-197-3p, hsa-miR-1976, hsa-miR-199a-3p, hsa-miR-199a-5p, hsa-miR-199b-3p, hsa-miR-199b-5p,
hsa-miR-19a-3p, hsa-miR-19b-3p, hsa-miR-200a-3p, hsa-miR-200a-5p, hsa-miR-200b-3p, hsa-miR-200b-5p, hsa-miR-200c-3p, hsa-miR-202-3p, hsa-miR-203a-3p, hsa-miR-204-3p, hsa-miR-204-5p, hsa-miR-205-5p, hsa-miR-2054, hsa-miR-206, hsa-miR-20a-5p, hsa-miR-20b-5p, hsa-miR-21-3p, hsa-miR-21-5p, hsa-miR-211-3p, hsa-miR-211-5p, hsa-miR-2113, hsa-miR-2116-3p, hsa-miR-2117, hsa-miR-212-3p, hsa-miR-212-5p,
hsa-miR-214-3p, hsa-miR-214-5p, hsa-miR-215-3p, hsa-miR-215-5p, hsa-miR-216a-5p, hsa-miR-216b-5p, hsa-miR-217-5p, hsa-miR-218-1-3p, hsa-miR-218-5p, hsa-miR-219a-1-3p, hsa-miR-219b-3p, hsa-miR-22-3p, hsa-miR-221-3p, hsa-miR-222-3p, hsa-miR-222-5p, hsa-miR-223-3p, hsa-miR-223-5p, hsa-miR-224-3p, hsa-miR-224-5p, hsa-miR-2276-3p, hsa-miR-2276-5p, hsa-miR-2277-3p, hsa-miR-2278, hsa-miR-2355-5p, hsa-miR-2392,
hsa-miR-23a-3p, hsa-miR-23a-5p, hsa-miR-23b-3p, hsa-miR-23b-5p, hsa-miR-23c, hsa-miR-24-3p, hsa-miR-2467-3p, hsa-miR-25-3p, hsa-miR-25-5p, hsa-miR-2681-5p, hsa-miR-2682-5p, hsa-miR-26a-5p, hsa-miR-26b-3p, hsa-miR-26b-5p, hsa-miR-27a-3p, hsa-miR-27a-5p, hsa-miR-27b-3p, hsa-miR-28-5p, hsa-miR-2861, hsa-miR-296-3p, hsa-miR-297, hsa-miR-298, hsa-miR-299-3p, hsa-miR-299-5p, hsa-miR-29a-3p,
hsa-miR-29b-1-5p, hsa-miR-29b-2-5p, hsa-miR-29b-3p, hsa-miR-29c-3p, hsa-miR-301a-3p, hsa-miR-301a-5p, hsa-miR-301b-3p, hsa-miR-301b-5p, hsa-miR-302a-3p, hsa-miR-302a-5p, hsa-miR-302b-3p, hsa-miR-302c-3p, hsa-miR-302c-5p, hsa-miR-302d-3p, hsa-miR-302e, hsa-miR-302f, hsa-miR-3064-3p, hsa-miR-3065-3p, hsa-miR-3065-5p, hsa-miR-30a-3p, hsa-miR-30a-5p, hsa-miR-30b-3p, hsa-miR-30b-5p, hsa-miR-30c-1-3p, hsa-miR-30c-2-3p,
hsa-miR-30c-5p, hsa-miR-30d-3p, hsa-miR-30d-5p, hsa-miR-30e-3p, hsa-miR-30e-5p, hsa-miR-31-3p, hsa-miR-31-5p, hsa-miR-3118, hsa-miR-3120-3p, hsa-miR-3120-5p, hsa-miR-3121-3p, hsa-miR-3122, hsa-miR-3123, hsa-miR-3124-3p, hsa-miR-3125, hsa-miR-3128, hsa-miR-3129-5p, hsa-miR-3130-3p, hsa-miR-3130-5p, hsa-miR-3134, hsa-miR-3135b, hsa-miR-3136-5p, hsa-miR-3143, hsa-miR-3144-3p, hsa-miR-3145-5p,
hsa-miR-3148, hsa-miR-3149, hsa-miR-3157-3p, hsa-miR-3159, hsa-miR-3160-3p, hsa-miR-3160-5p, hsa-miR-3161, hsa-miR-3162-3p, hsa-miR-3163, hsa-miR-3165, hsa-miR-3166, hsa-miR-3167, hsa-miR-3171, hsa-miR-3173-3p, hsa-miR-3174, hsa-miR-3175, hsa-miR-3177-3p, hsa-miR-3177-5p, hsa-miR-3180-5p, hsa-miR-3183, hsa-miR-3187-5p, hsa-miR-3188, hsa-miR-3189-3p, hsa-miR-3190-3p, hsa-miR-3191-5p,
hsa-miR-3192-5p, hsa-miR-3197, hsa-miR-3198, hsa-miR-32-3p, hsa-miR-32-5p, hsa-miR-3200-5p, hsa-miR-3201, hsa-miR-3202, hsa-miR-320a-3p, hsa-miR-324-3p, hsa-miR-324-5p, hsa-miR-326, hsa-miR-328-3p, hsa-miR-329-3p, hsa-miR-330-5p, hsa-miR-331-3p, hsa-miR-331-5p, hsa-miR-335-3p, hsa-miR-335-5p, hsa-miR-338-3p, hsa-miR-338-5p, hsa-miR-339-3p, hsa-miR-339-5p, hsa-miR-33a-3p, hsa-miR-33a-5p,
hsa-miR-33b-5p, hsa-miR-340-5p, hsa-miR-342-3p, hsa-miR-346, hsa-miR-34a-3p, hsa-miR-34a-5p, hsa-miR-34b-3p, hsa-miR-34b-5p, hsa-miR-34c-3p, hsa-miR-34c-5p, hsa-miR-3605-5p, hsa-miR-3606-3p, hsa-miR-3609, hsa-miR-361-5p, hsa-miR-3611, hsa-miR-3612, hsa-miR-3613-3p, hsa-miR-3613-5p, hsa-miR-3616-3p, hsa-miR-3617-3p, hsa-miR-362-3p, hsa-miR-362-5p, hsa-miR-3620-5p, hsa-miR-3622a-3p, hsa-miR-3622b-3p,
hsa-miR-363-3p, hsa-miR-363-5p, hsa-miR-3646, hsa-miR-3650, hsa-miR-3652, hsa-miR-3658, hsa-miR-3659, hsa-miR-365a-3p, hsa-miR-365b-3p, hsa-miR-3660, hsa-miR-3662, hsa-miR-3664-3p, hsa-miR-3664-5p, hsa-miR-3666, hsa-miR-3667-3p, hsa-miR-3668, hsa-miR-367-3p, hsa-miR-3671, hsa-miR-3674, hsa-miR-3677-3p, hsa-miR-3678-3p, hsa-miR-3678-5p, hsa-miR-3681-5p, hsa-miR-3685, hsa-miR-3689a-3p,
hsa-miR-3689b-3p, hsa-miR-3689c, hsa-miR-3689d, hsa-miR-3690, hsa-miR-3692-3p, hsa-miR-370-3p, hsa-miR-370-5p, hsa-miR-3714, hsa-miR-371a-5p, hsa-miR-371b-5p, hsa-miR-372-3p, hsa-miR-372-5p, hsa-miR-373-3p, hsa-miR-373-5p, hsa-miR-374a-3p, hsa-miR-374b-5p, hsa-miR-375-3p, hsa-miR-376a-3p, hsa-miR-376a-5p, hsa-miR-376b-5p, hsa-miR-376c-3p, hsa-miR-376c-5p, hsa-miR-377-3p, hsa-miR-377-5p, hsa-miR-378a-3p,
hsa-miR-378a-5p, hsa-miR-378b, hsa-miR-378c, hsa-miR-378d, hsa-miR-378e, hsa-miR-378f, hsa-miR-378h, hsa-miR-378i, hsa-miR-382-3p, hsa-miR-383-3p, hsa-miR-383-5p, hsa-miR-384, hsa-miR-3911, hsa-miR-3913-3p, hsa-miR-3913-5p, hsa-miR-3914, hsa-miR-3916, hsa-miR-3919, hsa-miR-3921, hsa-miR-3922-5p, hsa-miR-3924, hsa-miR-3925-5p, hsa-miR-3927-3p, hsa-miR-3927-5p, hsa-miR-3928-5p,
hsa-miR-3929, hsa-miR-3935, hsa-miR-3941, hsa-miR-3943, hsa-miR-3944-5p, hsa-miR-3972, hsa-miR-3976, hsa-miR-409-3p, hsa-miR-409-5p, hsa-miR-410-3p, hsa-miR-412-3p, hsa-miR-421, hsa-miR-422a, hsa-miR-423-3p, hsa-miR-424-5p, hsa-miR-425-3p, hsa-miR-425-5p, hsa-miR-4251, hsa-miR-4254, hsa-miR-4255, hsa-miR-4257, hsa-miR-4260, hsa-miR-4262, hsa-miR-4266, hsa-miR-4267,
hsa-miR-4272, hsa-miR-4273, hsa-miR-4275, hsa-miR-4277, hsa-miR-4279, hsa-miR-4281, hsa-miR-4282, hsa-miR-4284, hsa-miR-4286, hsa-miR-4287, hsa-miR-4289, hsa-miR-429, hsa-miR-4292, hsa-miR-4295, hsa-miR-4298, hsa-miR-4299, hsa-miR-4302, hsa-miR-4306, hsa-miR-4307, hsa-miR-4309, hsa-miR-431-3p, hsa-miR-4310, hsa-miR-4311, hsa-miR-4314, hsa-miR-4317,
hsa-miR-4318, hsa-miR-432-3p, hsa-miR-432-5p, hsa-miR-4323, hsa-miR-4325, hsa-miR-4328, hsa-miR-4329, hsa-miR-433-3p, hsa-miR-4421, hsa-miR-4423-3p, hsa-miR-4423-5p, hsa-miR-4424, hsa-miR-4430, hsa-miR-4433a-3p, hsa-miR-4433a-5p, hsa-miR-4433b-3p, hsa-miR-4433b-5p, hsa-miR-4434, hsa-miR-4436a, hsa-miR-4436b-3p, hsa-miR-4436b-5p, hsa-miR-4439, hsa-miR-4440, hsa-miR-4445-3p, hsa-miR-4446-5p,
hsa-miR-4448, hsa-miR-4449, hsa-miR-4450, hsa-miR-4453, hsa-miR-4456, hsa-miR-4458, hsa-miR-4465, hsa-miR-4467, hsa-miR-4468, hsa-miR-4469, hsa-miR-4470, hsa-miR-4471, hsa-miR-4474-5p, hsa-miR-4476, hsa-miR-4478, hsa-miR-448, hsa-miR-4480, hsa-miR-4482-3p, hsa-miR-4482-5p, hsa-miR-4483, hsa-miR-4490, hsa-miR-4491, hsa-miR-4492, hsa-miR-4495, hsa-miR-4496,
hsa-miR-4498, hsa-miR-449a, hsa-miR-449b-5p, hsa-miR-449c-5p, hsa-miR-4500, hsa-miR-4501, hsa-miR-4504, hsa-miR-4508, hsa-miR-450a-1-3p, hsa-miR-450a-2-3p, hsa-miR-450b-3p, hsa-miR-4511, hsa-miR-4513, hsa-miR-4516, hsa-miR-4517, hsa-miR-451a, hsa-miR-451b, hsa-miR-452-5p, hsa-miR-4522, hsa-miR-4524a-5p, hsa-miR-4524b-5p, hsa-miR-4525, hsa-miR-4526, hsa-miR-4530, hsa-miR-4531,
hsa-miR-4533, hsa-miR-4535, hsa-miR-4537, hsa-miR-4538, hsa-miR-4539, hsa-miR-454-3p, hsa-miR-455-3p, hsa-miR-455-5p, hsa-miR-4632-3p, hsa-miR-4632-5p, hsa-miR-4635, hsa-miR-4638-3p, hsa-miR-4639-3p, hsa-miR-4641, hsa-miR-4643, hsa-miR-4644, hsa-miR-4646-3p, hsa-miR-4646-5p, hsa-miR-4649-3p, hsa-miR-4653-5p, hsa-miR-4655-5p, hsa-miR-4656, hsa-miR-4657, hsa-miR-4659a-5p, hsa-miR-4659b-5p,
hsa-miR-466, hsa-miR-4660, hsa-miR-4662a-3p, hsa-miR-4662a-5p, hsa-miR-4665-5p, hsa-miR-4666b, hsa-miR-4667-3p, hsa-miR-4668-3p, hsa-miR-4668-5p, hsa-miR-4670-3p, hsa-miR-4675, hsa-miR-4676-3p, hsa-miR-4678, hsa-miR-4680-5p, hsa-miR-4682, hsa-miR-4684-3p, hsa-miR-4685-3p, hsa-miR-4686, hsa-miR-4689, hsa-miR-4690-3p, hsa-miR-4691-5p, hsa-miR-4695-3p, hsa-miR-4695-5p, hsa-miR-4698, hsa-miR-4701-5p,
hsa-miR-4703-3p, hsa-miR-4706, hsa-miR-4709-3p, hsa-miR-4709-5p, hsa-miR-4710, hsa-miR-4711-3p, hsa-miR-4713-3p, hsa-miR-4713-5p, hsa-miR-4714-3p, hsa-miR-4714-5p, hsa-miR-4715-3p, hsa-miR-4716-3p, hsa-miR-4716-5p, hsa-miR-4717-5p, hsa-miR-4719, hsa-miR-4720-3p, hsa-miR-4722-3p, hsa-miR-4722-5p, hsa-miR-4723-3p, hsa-miR-4723-5p, hsa-miR-4724-5p, hsa-miR-4725-5p, hsa-miR-4727-5p, hsa-miR-4728-5p, hsa-miR-4729,
hsa-miR-4733-3p, hsa-miR-4733-5p, hsa-miR-4738-3p, hsa-miR-4741, hsa-miR-4742-3p, hsa-miR-4742-5p, hsa-miR-4743-5p, hsa-miR-4746-5p, hsa-miR-4747-5p, hsa-miR-4749-3p, hsa-miR-4749-5p, hsa-miR-4752, hsa-miR-4753-3p, hsa-miR-4753-5p, hsa-miR-4755-3p, hsa-miR-4755-5p, hsa-miR-4757-3p, hsa-miR-4760-5p, hsa-miR-4761-5p, hsa-miR-4764-5p, hsa-miR-4765, hsa-miR-4766-5p, hsa-miR-4768-3p, hsa-miR-4769-3p, hsa-miR-4771,
hsa-miR-4772-3p, hsa-miR-4774-5p, hsa-miR-4776-3p, hsa-miR-4777-3p, hsa-miR-4779, hsa-miR-4780, hsa-miR-4781-3p, hsa-miR-4786-3p, hsa-miR-4786-5p, hsa-miR-4789-3p, hsa-miR-4789-5p, hsa-miR-4791, hsa-miR-4793-3p, hsa-miR-4793-5p, hsa-miR-4795-3p, hsa-miR-4795-5p, hsa-miR-4796-3p, hsa-miR-4797-5p, hsa-miR-4800-5p, hsa-miR-4803, hsa-miR-4804-3p, hsa-miR-483-3p, hsa-miR-484, hsa-miR-485-5p, hsa-miR-486-5p,
hsa-miR-487a-3p, hsa-miR-487b-3p, hsa-miR-488-3p, hsa-miR-488-5p, hsa-miR-489-3p, hsa-miR-490-5p, hsa-miR-492, hsa-miR-494-3p, hsa-miR-495-3p, hsa-miR-495-5p, hsa-miR-496, hsa-miR-497-5p, hsa-miR-498-5p, hsa-miR-499a-3p, hsa-miR-499b-3p, hsa-miR-5000-3p, hsa-miR-5000-5p, hsa-miR-5001-3p, hsa-miR-5001-5p, hsa-miR-5003-5p, hsa-miR-5004-5p, hsa-miR-5006-3p, hsa-miR-5006-5p, hsa-miR-5007-5p, hsa-miR-5009-3p,
hsa-miR-500a-3p, hsa-miR-500a-5p, hsa-miR-500b-3p, hsa-miR-500b-5p, hsa-miR-501-3p, hsa-miR-5010-3p, hsa-miR-5010-5p, hsa-miR-5011-5p, hsa-miR-502-3p, hsa-miR-502-5p, hsa-miR-503-3p, hsa-miR-503-5p, hsa-miR-504-3p, hsa-miR-5047, hsa-miR-505-3p, hsa-miR-506-5p, hsa-miR-508-5p, hsa-miR-5089-3p, hsa-miR-5089-5p, hsa-miR-5090, hsa-miR-510-3p, hsa-miR-510-5p, hsa-miR-511-3p, hsa-miR-512-5p, hsa-miR-513a-3p,
hsa-miR-513a-5p, hsa-miR-513b-5p, hsa-miR-513c-3p, hsa-miR-514a-5p, hsa-miR-515-5p, hsa-miR-517-5p, hsa-miR-5189-3p, hsa-miR-5189-5p, hsa-miR-518a-5p, hsa-miR-518c-5p, hsa-miR-518d-5p, hsa-miR-518e-5p, hsa-miR-518f-5p, hsa-miR-5191, hsa-miR-5192, hsa-miR-5193, hsa-miR-5196-3p, hsa-miR-5196-5p, hsa-miR-5197-3p, hsa-miR-519a-3p, hsa-miR-519a-5p, hsa-miR-519b-3p, hsa-miR-519b-5p, hsa-miR-519c-3p, hsa-miR-519c-5p,
hsa-miR-519d-3p, hsa-miR-519d-5p, hsa-miR-519e-5p, hsa-miR-520a-3p, hsa-miR-520a-5p, hsa-miR-520b-3p, hsa-miR-520c-3p, hsa-miR-520c-5p, hsa-miR-520d-3p, hsa-miR-520d-5p, hsa-miR-520e-3p, hsa-miR-520f-3p, hsa-miR-520g-3p, hsa-miR-520g-5p, hsa-miR-520h, hsa-miR-522-3p, hsa-miR-522-5p, hsa-miR-523-5p, hsa-miR-524-5p, hsa-miR-525-5p, hsa-miR-526a-5p, hsa-miR-526b-3p, hsa-miR-526b-5p, hsa-miR-527, hsa-miR-532-3p,
hsa-miR-539-5p, hsa-miR-541-3p, hsa-miR-542-3p, hsa-miR-542-5p, hsa-miR-543, hsa-miR-544a, hsa-miR-544b, hsa-miR-545-3p, hsa-miR-548aa, hsa-miR-548ac, hsa-miR-548ae-3p, hsa-miR-548ah-3p, hsa-miR-548ah-5p, hsa-miR-548aj-3p, hsa-miR-548aj-5p, hsa-miR-548am-3p, hsa-miR-548an, hsa-miR-548ap-3p, hsa-miR-548aq-3p, hsa-miR-548as-3p, hsa-miR-548at-5p, hsa-miR-548au-3p, hsa-miR-548av-3p, hsa-miR-548aw, hsa-miR-548az-5p,
hsa-miR-548b-3p, hsa-miR-548bb-3p, hsa-miR-548c-3p, hsa-miR-548d-3p, hsa-miR-548e-5p, hsa-miR-548f-5p, hsa-miR-548g-5p, hsa-miR-548h-3p, hsa-miR-548j-3p, hsa-miR-548m, hsa-miR-548n, hsa-miR-548o-3p, hsa-miR-548p, hsa-miR-548q, hsa-miR-548t-3p, hsa-miR-548t-5p, hsa-miR-548u, hsa-miR-548x-3p, hsa-miR-548x-5p, hsa-miR-548z, hsa-miR-550a-3-5p, hsa-miR-550a-5p, hsa-miR-550b-2-5p, hsa-miR-551b-5p, hsa-miR-552-3p,
hsa-miR-552-5p, hsa-miR-5571-3p, hsa-miR-5572, hsa-miR-5580-3p, hsa-miR-5581-3p, hsa-miR-5582-3p, hsa-miR-5582-5p, hsa-miR-5585-3p, hsa-miR-5586-3p, hsa-miR-5588-3p, hsa-miR-5590-3p, hsa-miR-5590-5p, hsa-miR-5591-3p, hsa-miR-561-3p, hsa-miR-561-5p, hsa-miR-562, hsa-miR-564, hsa-miR-567, hsa-miR-5680, hsa-miR-5681a, hsa-miR-5681b, hsa-miR-5683, hsa-miR-5685, hsa-miR-5687, hsa-miR-5688,
hsa-miR-5689, hsa-miR-569, hsa-miR-5690, hsa-miR-5693, hsa-miR-5696, hsa-miR-5697, hsa-miR-5698, hsa-miR-5699-3p, hsa-miR-570-3p, hsa-miR-5703, hsa-miR-571, hsa-miR-574-5p, hsa-miR-576-5p, hsa-miR-577, hsa-miR-578, hsa-miR-579-3p, hsa-miR-580-3p, hsa-miR-582-3p, hsa-miR-582-5p, hsa-miR-583, hsa-miR-585-3p, hsa-miR-587, hsa-miR-588, hsa-miR-590-5p, hsa-miR-592,
hsa-miR-593-3p, hsa-miR-593-5p, hsa-miR-595, hsa-miR-597-3p, hsa-miR-597-5p, hsa-miR-599, hsa-miR-603, hsa-miR-605-3p, hsa-miR-6069, hsa-miR-607, hsa-miR-6072, hsa-miR-6073, hsa-miR-6074, hsa-miR-6077, hsa-miR-6079, hsa-miR-6084, hsa-miR-6086, hsa-miR-6089, hsa-miR-610, hsa-miR-612, hsa-miR-6124, hsa-miR-613, hsa-miR-6132, hsa-miR-6134, hsa-miR-614,
hsa-miR-615-3p, hsa-miR-616-3p, hsa-miR-616-5p, hsa-miR-619-5p, hsa-miR-621, hsa-miR-622, hsa-miR-623, hsa-miR-625-3p, hsa-miR-625-5p, hsa-miR-627-3p, hsa-miR-627-5p, hsa-miR-628-5p, hsa-miR-629-3p, hsa-miR-630, hsa-miR-633, hsa-miR-634, hsa-miR-635, hsa-miR-636, hsa-miR-637, hsa-miR-638, hsa-miR-642a-3p, hsa-miR-642a-5p, hsa-miR-642b-3p, hsa-miR-642b-5p, hsa-miR-644a,
hsa-miR-646, hsa-miR-649, hsa-miR-6499-3p, hsa-miR-650, hsa-miR-6501-5p, hsa-miR-6503-3p, hsa-miR-6506-5p, hsa-miR-6507-3p, hsa-miR-6508-5p, hsa-miR-6509-3p, hsa-miR-6509-5p, hsa-miR-651-3p, hsa-miR-6510-3p, hsa-miR-6510-5p, hsa-miR-6511a-3p, hsa-miR-6511a-5p, hsa-miR-6511b-3p, hsa-miR-6513-5p, hsa-miR-6514-3p, hsa-miR-6515-3p, hsa-miR-6515-5p, hsa-miR-6516-5p, hsa-miR-652-3p, hsa-miR-654-3p, hsa-miR-654-5p,
hsa-miR-655-5p, hsa-miR-658, hsa-miR-659-5p, hsa-miR-663a, hsa-miR-664a-3p, hsa-miR-664b-3p, hsa-miR-665, hsa-miR-670-3p, hsa-miR-671-5p, hsa-miR-6715a-3p, hsa-miR-6716-5p, hsa-miR-6717-5p, hsa-miR-6719-3p, hsa-miR-6721-5p, hsa-miR-6722-3p, hsa-miR-6727-3p, hsa-miR-6727-5p, hsa-miR-6728-3p, hsa-miR-6730-3p, hsa-miR-6730-5p, hsa-miR-6731-3p, hsa-miR-6731-5p, hsa-miR-6734-3p, hsa-miR-6735-3p, hsa-miR-6735-5p,
hsa-miR-6736-3p, hsa-miR-6738-3p, hsa-miR-6739-3p, hsa-miR-6740-5p, hsa-miR-6742-3p, hsa-miR-6745, hsa-miR-6747-3p, hsa-miR-6748-3p, hsa-miR-6748-5p, hsa-miR-6749-3p, hsa-miR-675-3p, hsa-miR-6750-5p, hsa-miR-6751-5p, hsa-miR-6753-5p, hsa-miR-6756-5p, hsa-miR-6757-5p, hsa-miR-6758-3p, hsa-miR-6758-5p, hsa-miR-6761-5p, hsa-miR-6762-3p, hsa-miR-6764-3p, hsa-miR-6765-3p, hsa-miR-6765-5p, hsa-miR-6766-5p, hsa-miR-6768-3p,
hsa-miR-6768-5p, hsa-miR-6769a-3p, hsa-miR-6769a-5p, hsa-miR-6769b-3p, hsa-miR-6769b-5p, hsa-miR-6770-3p, hsa-miR-6770-5p, hsa-miR-6771-3p, hsa-miR-6773-3p, hsa-miR-6774-5p, hsa-miR-6775-5p, hsa-miR-6778-3p, hsa-miR-6779-5p, hsa-miR-6780a-3p, hsa-miR-6780a-5p, hsa-miR-6780b-3p, hsa-miR-6783-3p, hsa-miR-6785-5p, hsa-miR-6786-5p, hsa-miR-6787-3p, hsa-miR-6787-5p, hsa-miR-6788-3p, hsa-miR-6788-5p, hsa-miR-6791-5p, hsa-miR-6792-3p,
hsa-miR-6794-3p, hsa-miR-6794-5p, hsa-miR-6797-5p, hsa-miR-6798-5p, hsa-miR-6799-5p, hsa-miR-6800-5p, hsa-miR-6801-3p, hsa-miR-6802-5p, hsa-miR-6803-5p, hsa-miR-6804-3p, hsa-miR-6804-5p, hsa-miR-6806-3p, hsa-miR-6807-5p, hsa-miR-6808-5p, hsa-miR-6809-3p, hsa-miR-6810-3p, hsa-miR-6811-3p, hsa-miR-6815-5p, hsa-miR-6816-3p, hsa-miR-6817-3p, hsa-miR-6817-5p, hsa-miR-6822-5p, hsa-miR-6824-3p, hsa-miR-6825-5p, hsa-miR-6826-3p,
hsa-miR-6826-5p, hsa-miR-6827-5p, hsa-miR-6828-5p, hsa-miR-6829-5p, hsa-miR-6830-5p, hsa-miR-6831-5p, hsa-miR-6832-3p, hsa-miR-6833-5p, hsa-miR-6836-5p, hsa-miR-6838-5p, hsa-miR-6840-3p, hsa-miR-6847-3p, hsa-miR-6849-3p, hsa-miR-6849-5p, hsa-miR-6851-5p, hsa-miR-6852-5p, hsa-miR-6853-3p, hsa-miR-6855-3p, hsa-miR-6856-5p, hsa-miR-6857-3p, hsa-miR-6857-5p, hsa-miR-6859-5p, hsa-miR-6860, hsa-miR-6861-3p, hsa-miR-6861-5p,
hsa-miR-6865-5p, hsa-miR-6866-3p, hsa-miR-6866-5p, hsa-miR-6867-5p, hsa-miR-6868-3p, hsa-miR-6870-5p, hsa-miR-6871-3p, hsa-miR-6871-5p, hsa-miR-6873-3p, hsa-miR-6873-5p, hsa-miR-6876-5p, hsa-miR-6878-5p, hsa-miR-6879-3p, hsa-miR-6879-5p, hsa-miR-6880-5p, hsa-miR-6882-5p, hsa-miR-6883-5p, hsa-miR-6884-3p, hsa-miR-6884-5p, hsa-miR-6885-3p, hsa-miR-6886-3p, hsa-miR-6887-3p, hsa-miR-6888-3p, hsa-miR-6888-5p, hsa-miR-6890-3p,
hsa-miR-6891-3p, hsa-miR-6891-5p, hsa-miR-6892-3p, hsa-miR-6892-5p, hsa-miR-6893-5p, hsa-miR-7-1-3p, hsa-miR-7-2-3p, hsa-miR-7-5p, hsa-miR-708-3p, hsa-miR-708-5p, hsa-miR-7106-5p, hsa-miR-7108-3p, hsa-miR-7109-3p, hsa-miR-7109-5p, hsa-miR-7110-3p, hsa-miR-7111-3p, hsa-miR-7111-5p, hsa-miR-7114-5p, hsa-miR-7150, hsa-miR-7151-5p, hsa-miR-7152-5p, hsa-miR-7154-3p, hsa-miR-7154-5p, hsa-miR-7156-3p, hsa-miR-7156-5p,
hsa-miR-7157-5p, hsa-miR-7158-3p, hsa-miR-7159-3p, hsa-miR-7159-5p, hsa-miR-7160-5p, hsa-miR-7161-3p, hsa-miR-7161-5p, hsa-miR-7162-3p, hsa-miR-718, hsa-miR-744-3p, hsa-miR-744-5p, hsa-miR-759, hsa-miR-760, hsa-miR-762, hsa-miR-764, hsa-miR-765, hsa-miR-766-3p, hsa-miR-769-3p, hsa-miR-7703, hsa-miR-7843-5p, hsa-miR-7844-5p, hsa-miR-7845-5p, hsa-miR-7847-3p, hsa-miR-7853-5p, hsa-miR-7854-3p,
hsa-miR-7855-5p, hsa-miR-7856-5p, hsa-miR-7977, hsa-miR-7978, hsa-miR-802, hsa-miR-8053, hsa-miR-8059, hsa-miR-8060, hsa-miR-8061, hsa-miR-8063, hsa-miR-8067, hsa-miR-8068, hsa-miR-8071, hsa-miR-8076, hsa-miR-8077, hsa-miR-8080, hsa-miR-8081, hsa-miR-8085, hsa-miR-8087, hsa-miR-8088, hsa-miR-8485, hsa-miR-873-3p, hsa-miR-873-5p, hsa-miR-874-3p, hsa-miR-875-5p,
hsa-miR-876-5p, hsa-miR-877-3p, hsa-miR-877-5p, hsa-miR-885-3p, hsa-miR-885-5p, hsa-miR-887-5p, hsa-miR-891a-3p, hsa-miR-892b, hsa-miR-892c-3p, hsa-miR-892c-5p, hsa-miR-9-3p, hsa-miR-9-5p, hsa-miR-922, hsa-miR-924, hsa-miR-92a-3p, hsa-miR-92b-3p, hsa-miR-92b-5p, hsa-miR-93-5p, hsa-miR-935, hsa-miR-936, hsa-miR-937-5p, hsa-miR-938, hsa-miR-939-3p, hsa-miR-939-5p, hsa-miR-940,
hsa-miR-941, hsa-miR-942-3p, hsa-miR-942-5p, hsa-miR-944, hsa-miR-9500, hsa-miR-96-5p, hsa-miR-98-3p, hsa-miR-98-5p, hsa-miR-99a-5p, hsa-miR-99b-5p
